Disease: Leri-Weill dyschondrosteosis
Species: Drosophila melanogaster
Database: Alliance of Genome Resources disease annotations
Description: An osteochondrodysplasia characterized by abnormal shortening of the forearms and lower legs, abnormal misalignment of the wrist (Madelung deformity of the wrist), and associated short stature and has material basis in heterozygous defects in the pseudoautosomal genes SHOX or SHOXY or by deletion of the SHOX downstream regulatory domain.
Identifier: DOID:0060847
Synonyms: Leri-Weil syndrome; LWD; Léri-Weill dyschondrosteosis
Parent terms: is a osteochondrodysplasia; is a Growth Disorders
Evidence codes: IEA electronic annotation

Associated genes (1):
- CG34367 (uncharacterized protein): implicated via orthology, IEA based on SHOX (Hsa), Shox2 (Mmu)
